Organism: Mus musculus
Source: miEAA, GO Annotations indirect mature

microRNAs (7):
mmu-miR-466p-3p mmu-miR-466f-3p mmu-miR-1b-5p mmu-miR-466o-3p mmu-miR-466m-3p mmu-miR-466b-3p mmu-miR-466c-3p

microRNA set: post-mRNA release spliceosomal complex (GO:0071014)
